GO term: kinetochore microtubule
Species: Candida tropicalis MYA-3404
Database: Gene Ontology annotations
Description: Any of the spindle microtubules that attach to the kinetochores of chromosomes by their plus ends, and maneuver the chromosomes during mitotic or meiotic chromosome segregation.
Identifier: GO:0005828
Synonyms: pole-to-kinetochore microtubule
Parent terms: is a spindle microtubule
Aspect: cellular component
Evidence codes: IEA electronic annotation

Genes annotated directly (1):
- TUB1 (alpha-tubulin): located in, IEA
